# ID4 (inhibitor of DNA binding 4)

Organism: Homo sapiens
Source: TFLink, small-scale evidence

Targets (2):
- BRCA1 (BRCA1 DNA repair associated): inferred by curator [TRRUST]; PMID 29087512, 12032322, 17016441
- SOX2 (SRY-box transcription factor 2): inferred by curator [TRRUST]; PMID 23613880, 29087512
